# nicastrin

Organism: Homo sapiens
Source: Harmonizome dataset GeneRIF Biological Term Annotations
Set type: biological term
Association: gene-biological term associations from literature-supported statements describing functions of genes
Measurement: association by literature curation

Genes (17):
- ABCA2 (ATP binding cassette subfamily A member 2)
- ADAM10 (ADAM metallopeptidase domain 10)
- APH1A (aph-1A gamma-secretase subunit)
- APH1B (aph-1B gamma-secretase subunit)
- APP (amyloid beta precursor protein)
- BACE1 (beta-secretase 1)
- CALR (calreticulin)
- CTSB (cathepsin B)
- MAPK8 (mitogen-activated protein kinase 8)
- NCSTN (nicastrin)
- OCIAD2 (OCIA domain containing 2)
- PSEN1 (presenilin 1)
- PSEN2 (presenilin 2)
- PSENEN (presenilin enhancer, gamma-secretase subunit)
- TNF (tumor necrosis factor)
- UBQLN1 (ubiquilin 1)
- UBQLN2 (ubiquilin 2)
